Compound: Spinosad
Species: Homo sapiens
Database: Probes & Drugs

Targets (6):
- 8232002: agonist; drug target
- 8232849: agonist; drug target
- 8232852: agonist; drug target
- 8238272: agonist; drug target
- 8238273: agonist; drug target
- 8238275: agonist; drug target
